Cell type: Brush cell (Tuft cell), Intestinal crypt
Species: Mus musculus
Database: CellMarker 2.0
Cell Ontology: CL:0002204
Papers: Single-cell messenger RNA sequencing reveals rare intestinal cell types. Nature 2015 (PMID 26287467)
Tissue: Intestinal crypt
Condition: normal

Marker genes (212):
- Lypd8l: reported as 2210407C18Rik; single-cell sequencing (PMID 26287467)
- Zmat4: single-cell sequencing (PMID 26287467)
- Ptgs1: single-cell sequencing (PMID 26287467)
- Actg1: single-cell sequencing (PMID 26287467)
- Tmem176a: single-cell sequencing (PMID 26287467)
- Apoc3: single-cell sequencing (PMID 26287467)
- Cldn15: single-cell sequencing (PMID 26287467)
- Rhog: single-cell sequencing (PMID 26287467)
- Krt8: single-cell sequencing (PMID 26287467)
- Pigt (phosphatidylinositol glycan anchor biosynthesis, class T): single-cell sequencing (PMID 26287467)
- Cyp2b10: single-cell sequencing (PMID 26287467)
- Cyp2c65: single-cell sequencing (PMID 26287467)
- Irag2: reported as Lrmp; single-cell sequencing (PMID 26287467)
- Sh2d7: single-cell sequencing (PMID 26287467)
- Sox9: single-cell sequencing (PMID 26287467)
- Chn2: single-cell sequencing (PMID 26287467)
- Gsta4: single-cell sequencing (PMID 26287467)
- Dgat1 (diacylglycerol O-acyltransferase 1): single-cell sequencing (PMID 26287467)
- Fabp2: single-cell sequencing (PMID 26287467)
- Tppp3: single-cell sequencing (PMID 26287467)
- Gna11: single-cell sequencing (PMID 26287467)
- Malat1: single-cell sequencing (PMID 26287467)
- Alpi: single-cell sequencing (PMID 26287467)
- St6galnac2: single-cell sequencing (PMID 26287467)
- Ano6: single-cell sequencing (PMID 26287467)
- P4hb: single-cell sequencing (PMID 26287467)
- Cd24a: single-cell sequencing (PMID 26287467)
- Prap1: single-cell sequencing (PMID 26287467)
- Avil: single-cell sequencing (PMID 26287467)
- Pou2f3 (POU domain, class 2, transcription factor 3): single-cell sequencing (PMID 26287467)
- Papss2: single-cell sequencing (PMID 26287467)
- Adra2a: single-cell sequencing (PMID 26287467)
- Lima1 (LIM domain and actin binding 1): single-cell sequencing (PMID 26287467)
- Tecpr1: single-cell sequencing (PMID 26287467)
- Rap1gap: single-cell sequencing (PMID 26287467)
- Pitx2 (paired-like homeodomain transcription factor 2): single-cell sequencing (PMID 26287467)
- Aldh1a1: single-cell sequencing (PMID 26287467)
- Syngr2: single-cell sequencing (PMID 26287467)
- Txn1 (thioredoxin 1): single-cell sequencing (PMID 26287467)
- Ano7: single-cell sequencing (PMID 26287467)
- Hepacam2: single-cell sequencing (PMID 26287467)
- Neurl1a: single-cell sequencing (PMID 26287467)
- Mgam: single-cell sequencing (PMID 26287467)
- Trpm5: single-cell sequencing (PMID 26287467)
- Nrep: single-cell sequencing (PMID 26287467)
- Cd44: single-cell sequencing (PMID 26287467)
- Eef2k: single-cell sequencing (PMID 26287467)
- Pla2g4a: single-cell sequencing (PMID 26287467)
- Adh1: single-cell sequencing (PMID 26287467)
- H3c14: reported as Hist2h3c1; single-cell sequencing (PMID 26287467)
- Il13ra1: single-cell sequencing (PMID 26287467)
- Psd3: single-cell sequencing (PMID 26287467)
- Yipf1: single-cell sequencing (PMID 26287467)
- Plxnb1: single-cell sequencing (PMID 26287467)
- Hpgds: single-cell sequencing (PMID 26287467)
- Ppp1r3b: single-cell sequencing (PMID 26287467)
- Fyb1: single-cell sequencing (PMID 26287467)
- Vav3: single-cell sequencing (PMID 26287467)
- Mdh2: single-cell sequencing (PMID 26287467)
- Hsd3b7: single-cell sequencing (PMID 26287467)
- Ly6g6f: single-cell sequencing (PMID 26287467)
- Gpi1: single-cell sequencing (PMID 26287467)
- Apoa1: single-cell sequencing (PMID 26287467)
- Pigr: single-cell sequencing (PMID 26287467)
- Tm4sf20: single-cell sequencing (PMID 26287467)
- Skap2: single-cell sequencing (PMID 26287467)
- Krt19: single-cell sequencing (PMID 26287467)
- Slc9a9: single-cell sequencing (PMID 26287467)
- Kctd12: single-cell sequencing (PMID 26287467)
- Mt2: single-cell sequencing (PMID 26287467)
- H3f3a: single-cell sequencing (PMID 26287467)
- Pde9a: single-cell sequencing (PMID 26287467)
- Ifitm2: single-cell sequencing (PMID 26287467)
- Plcg2 (phospholipase C, gamma 2): single-cell sequencing (PMID 26287467)
- Pik3cg: single-cell sequencing (PMID 26287467)
- Chd4: single-cell sequencing (PMID 26287467)
- Fabp1: single-cell sequencing (PMID 26287467)
- Bub3: single-cell sequencing (PMID 26287467)
- Gapdh: single-cell sequencing (PMID 26287467)
- Ero1b: reported as Ero1lb; single-cell sequencing (PMID 26287467)
- B2m: single-cell sequencing (PMID 26287467)
- Usf2: single-cell sequencing (PMID 26287467)
- Alox5ap: single-cell sequencing (PMID 26287467)
- Strip2: single-cell sequencing (PMID 26287467)
- Tmsb10: single-cell sequencing (PMID 26287467)
- Pygl: single-cell sequencing (PMID 26287467)
- Cyp2d26: single-cell sequencing (PMID 26287467)
- 44622: single-cell sequencing (PMID 26287467)
- Aldob: single-cell sequencing (PMID 26287467)
- Hadh: single-cell sequencing (PMID 26287467)
- Inpp5d: single-cell sequencing (PMID 26287467)
- Pea15a: single-cell sequencing (PMID 26287467)
- Gcnt1: single-cell sequencing (PMID 26287467)
- Tkfc (triokinase, FMN cyclase): reported as Dak; single-cell sequencing (PMID 26287467)
- Gsta1: single-cell sequencing (PMID 26287467)
- Oat: single-cell sequencing (PMID 26287467)
- Cyria: reported as Fam49a; single-cell sequencing (PMID 26287467)
- Fryl: single-cell sequencing (PMID 26287467)
- Slc5a1 (solute carrier family 5 (sodium/glucose cotransporter), member 1): single-cell sequencing (PMID 26287467)
- Dync1i2: single-cell sequencing (PMID 26287467)
- Ccdc92: single-cell sequencing (PMID 26287467)
- Slco3a1: single-cell sequencing (PMID 26287467)
- Zfhx3: single-cell sequencing (PMID 26287467)
- Nrgn: single-cell sequencing (PMID 26287467)
- Zfhx2: single-cell sequencing (PMID 26287467)
- Alox5: single-cell sequencing (PMID 26287467)
- Bmx: single-cell sequencing (PMID 26287467)
- Ethe1 (ethylmalonic encephalopathy 1): single-cell sequencing (PMID 26287467)
- Cables2 (CDK5 and Abl enzyme substrate 2): single-cell sequencing (PMID 26287467)
- Ackr4: reported as Ccrl1; single-cell sequencing (PMID 26287467)
- Galk1: single-cell sequencing (PMID 26287467)
- Spindoc: reported as AI846148; single-cell sequencing (PMID 26287467)
- Rab3d: single-cell sequencing (PMID 26287467)
- Plcb2: single-cell sequencing (PMID 26287467)
- Dclk1: single-cell sequencing (PMID 26287467)
- Msi2: single-cell sequencing (PMID 26287467)
- Cd47 (CD47 antigen (Rh-related antigen, integrin-associated signal transducer)): single-cell sequencing (PMID 26287467)
- Erp29: single-cell sequencing (PMID 26287467)
- Mt1: single-cell sequencing (PMID 26287467)
- Eppk1: single-cell sequencing (PMID 26287467)
- Ppp3ca: single-cell sequencing (PMID 26287467)
- Gm10845: single-cell sequencing (PMID 26287467)
- Tafa1: reported as Fam19a1; single-cell sequencing (PMID 26287467)
- Spib: single-cell sequencing (PMID 26287467)
- Aldh2: single-cell sequencing (PMID 26287467)
- Srrm2: single-cell sequencing (PMID 26287467)
- Ltc4s: single-cell sequencing (PMID 26287467)
- Rn45s: single-cell sequencing (PMID 26287467)
- Tcf4: single-cell sequencing (PMID 26287467)
- Dmbt1: single-cell sequencing (PMID 26287467)
- Itpr2: single-cell sequencing (PMID 26287467)
- Atp1a1: single-cell sequencing (PMID 26287467)
- Pou2af2: single-cell sequencing (PMID 26287467)
- Gprc5c: single-cell sequencing (PMID 26287467)
- Lect2 (leukocyte cell-derived chemotaxin 2): single-cell sequencing (PMID 26287467)
- Reg4 (regenerating islet-derived family, member 4): single-cell sequencing (PMID 26287467)
- Reep5: single-cell sequencing (PMID 26287467)
- Tuba1a: single-cell sequencing (PMID 26287467)
- Gsto1: single-cell sequencing (PMID 26287467)
- Pde2a: single-cell sequencing (PMID 26287467)
- Ces2e: single-cell sequencing (PMID 26287467)
- Gpd1 (glycerol-3-phosphate dehydrogenase 1 (soluble)): single-cell sequencing (PMID 26287467)
- B3galt5: single-cell sequencing (PMID 26287467)
- Tm4sf4: single-cell sequencing (PMID 26287467)
- Jun: single-cell sequencing (PMID 26287467)
- Acot7: single-cell sequencing (PMID 26287467)
- Atp2a3: single-cell sequencing (PMID 26287467)
- Gstm3: single-cell sequencing (PMID 26287467)
- Pik3r5: single-cell sequencing (PMID 26287467)
- Tspan8: single-cell sequencing (PMID 26287467)
- Fth1: single-cell sequencing (PMID 26287467)
- Hsp90aa1: single-cell sequencing (PMID 26287467)
- Anxa4: single-cell sequencing (PMID 26287467)
- Actb: single-cell sequencing (PMID 26287467)
- Wsb1: single-cell sequencing (PMID 26287467)
- Dbi: single-cell sequencing (PMID 26287467)
- Snrnp25: single-cell sequencing (PMID 26287467)
- Vav1: single-cell sequencing (PMID 26287467)
- Lgals2: single-cell sequencing (PMID 26287467)
- Sort1: single-cell sequencing (PMID 26287467)
- Hck: single-cell sequencing (PMID 26287467)
- Krt18: single-cell sequencing (PMID 26287467)
- Cyp4f14: single-cell sequencing (PMID 26287467)
- Gstm1: single-cell sequencing (PMID 26287467)
- Chgb: single-cell sequencing (PMID 26287467)
- Slco4a1: single-cell sequencing (PMID 26287467)
- Mgst3: single-cell sequencing (PMID 26287467)
- Cyp2c29: single-cell sequencing (PMID 26287467)
- Cd300lf: single-cell sequencing (PMID 26287467)
- Limd2: single-cell sequencing (PMID 26287467)
- Pnpla3: single-cell sequencing (PMID 26287467)
- Gpx1: single-cell sequencing (PMID 26287467)
- Ly6g6d: single-cell sequencing (PMID 26287467)
- Sis: single-cell sequencing (PMID 26287467)
- Calm2: single-cell sequencing (PMID 26287467)
- Gdi1: single-cell sequencing (PMID 26287467)
- Matk (megakaryocyte-associated tyrosine kinase): single-cell sequencing (PMID 26287467)
- Pgm2l1: single-cell sequencing (PMID 26287467)
- H3f3b: single-cell sequencing (PMID 26287467)
- Ccl25: single-cell sequencing (PMID 26287467)
- Dpysl2: single-cell sequencing (PMID 26287467)
- Uqcrq: single-cell sequencing (PMID 26287467)
- Selenom: reported as Selm; single-cell sequencing (PMID 26287467)
- Apoc2: single-cell sequencing (PMID 26287467)
- Inpp5j: single-cell sequencing (PMID 26287467)
- Bpgm: single-cell sequencing (PMID 26287467)
- Reg1 (regenerating islet-derived 1): single-cell sequencing (PMID 26287467)
- Dtna: single-cell sequencing (PMID 26287467)
- Khk: single-cell sequencing (PMID 26287467)
- Apoa4: single-cell sequencing (PMID 26287467)
- Epha7: single-cell sequencing (PMID 26287467)
- Calm1: single-cell sequencing (PMID 26287467)
- Camk2b: single-cell sequencing (PMID 26287467)
- Adora1: single-cell sequencing (PMID 26287467)
- Casz1: single-cell sequencing (PMID 26287467)
- Tagap1: single-cell sequencing (PMID 26287467)
- Ucp2: single-cell sequencing (PMID 26287467)
- Sox4: single-cell sequencing (PMID 26287467)
- Rgs13: single-cell sequencing (PMID 26287467)
- Guca2b: single-cell sequencing (PMID 26287467)
- Clmn: single-cell sequencing (PMID 26287467)
- Fam234b: reported as 8430419L09Rik; single-cell sequencing (PMID 26287467)
- Psmd4: single-cell sequencing (PMID 26287467)
- Cpne8: single-cell sequencing (PMID 26287467)
- Ube2r2: single-cell sequencing (PMID 26287467)
- Ckap4 (cytoskeleton-associated protein 4): single-cell sequencing (PMID 26287467)
- Cyp3a11: single-cell sequencing (PMID 26287467)
- Sdcbp2: single-cell sequencing (PMID 26287467)
- Ehf: single-cell sequencing (PMID 26287467)
- Ptpn6: single-cell sequencing (PMID 26287467)
- Prxl2a: reported as Fam213a; single-cell sequencing (PMID 26287467)
- Tmem176b: single-cell sequencing (PMID 26287467)
